Organism: Homo sapiens
Source: miEAA, GO Annotations indirect mature

microRNAs (54):
hsa-miR-106a-5p, hsa-miR-125a-3p, hsa-miR-125a-5p, hsa-miR-127-5p, hsa-miR-130b-3p, hsa-miR-132-3p, hsa-miR-146a-5p, hsa-miR-181a-5p, hsa-miR-181b-5p, hsa-miR-181c-5p, hsa-miR-196a-3p, hsa-miR-1976, hsa-miR-204-5p, hsa-miR-27a-3p, hsa-miR-27b-3p, hsa-miR-296-5p, hsa-miR-3120-3p, hsa-miR-329-3p, hsa-miR-335-5p, hsa-miR-34a-5p, hsa-miR-362-3p, hsa-miR-3622a-5p, hsa-miR-3663-3p, hsa-miR-3928-5p, hsa-miR-3941,
hsa-miR-424-5p, hsa-miR-4253, hsa-miR-4269, hsa-miR-4282, hsa-miR-4635, hsa-miR-4690-3p, hsa-miR-4722-3p, hsa-miR-484, hsa-miR-513a-5p, hsa-miR-526b-5p, hsa-miR-545-3p, hsa-miR-548aj-5p, hsa-miR-548f-5p, hsa-miR-548g-5p, hsa-miR-548p, hsa-miR-548x-5p, hsa-miR-552-3p, hsa-miR-564, hsa-miR-5685, hsa-miR-603, hsa-miR-6715b-5p, hsa-miR-6727-3p, hsa-miR-6747-3p, hsa-miR-6778-3p, hsa-miR-6806-3p,
hsa-miR-6856-3p, hsa-miR-6862-5p, hsa-miR-7843-3p, hsa-miR-9-5p

microRNA set: regulation of somitogenesis (GO:0014807)
